# Mullerian duct regression

Organism: Mus musculus
Source: Gene Ontology annotations
Aspect: biological process
Evidence codes: IBA biological aspect of ancestor; IEA electronic annotation; IMP mutant phenotype; ISO sequence orthology; ISS sequence or structural similarity

The process in which the Mullerian ducts, primordia of the oviducts, uterus and upper vagina, undergo regression in male embryos.

Genes annotated directly (4):
- Amh (anti-Mullerian hormone): involved in, ISS; IBA; ISO
- Bmpr1a (bone morphogenetic protein receptor, type 1A): acts upstream of or within, IMP (occurs in paramesonephric duct) PMID:12368913
- Smad5 (SMAD family member 5): involved in, ISO; IEA
- Smad9 (SMAD family member 9): involved in, ISO

Identifier: GO:0001880
Parent terms: is a developmental process involved in reproduction; is a anatomical structure regression; part of male sex differentiation
